Organism: Homo sapiens
Source: Harmonizome dataset GO Biological Process Annotations
Set type: biological process
Association: gene-biological process associations from curated gene annotations
Measurement: association by literature curation

Genes (29):
PYDC1, KRT18, CARD14, RIPK1, TNFRSF19, JAK2, TNFSF11, TNFRSF1A, TRAF2, KRT8, TNFRSF14, PLVAP, TNFSF18, TNFRSF4, CDIP1, STAT1, TNF, AIM2, TNFRSF1B, PTK2B, PYCARD, TNFRSF11A, TXNDC17, TRADD, COMMD7,
EDA2R, TNFRSF25, TRAF3, TNFRSF18

Gene set: tumor necrosis factor-mediated signaling pathway
A series of molecular signals initiated by the binding of a tumor necrosis factor to a receptor on the surface of a cell, and ending with regulation of a downstream cellular process, e.g. transcription. (Gene Ontology, GO_0033209)
Link: http://amigo.geneontology.org/amigo/term/GO:0033209
